# nucleosome array spacer activity

Organism: Candida albicans SC5314
Source: Gene Ontology annotations
Aspect: molecular function
Evidence codes: IBA biological aspect of ancestor

A histone octamer slider activity that spaces nucleosomes along chromosomal DNA. This activity is involved in assembling chromatin in uniform nucleosome arrays to regulate transcription by RNA polymerases I, II, and III, as well as DNA replication, recombination and repair.

Genes annotated directly: enables, IBA (6):
- CAALFM_C107340WA (chromatin-remodeling ATPase)
- CAALFM_C301310WA (putative ATPase)
- FUN30
- ISW2 (DNA translocase)
- SNF2 (SWI/SNF catalytic subunit)
- STH1

Identifier: GO:0140750
Synonyms: nucleosome array spacing activity
Parent terms: is a histone octamer slider activity
